# Autosomal Dominant Hereditary Pancreatitis

Organism: Homo sapiens
Source: DisGeNET, all sources
Class: Disease or Syndrome

Score 0.3 or more (5):
- PRSS1 (serine protease 1)
- SPINK1 (serine peptidase inhibitor Kazal type 1)
- CFTR (CF transmembrane conductance regulator)
- PRSS2 (serine protease 2)
- CTRC (chymotrypsin C)

Score below 0.1, mostly text-mined (1):
CPA1

UMLS: C4080064
